Organism: Caenorhabditis elegans
Source: Alliance of Genome Resources curated wild-type expression

Genes expressed here (3):
- hlh-2 (Helix-loop-helix protein hlh-2): (Nematoda Life Stage, immunohistochemistry) PMID:9187144
- egl-18 (Putative transcription factor egl-18): (Nematoda Life Stage, in situ reporter) PMID:11532911
- elt-6 (Transcription factor elt-6): (Nematoda Life Stage, in situ reporter) PMID:11532911

Structure: ABarapppa
embryonic cell
Identifier: WBbt:0006325
Parent terms: is a embryonic cell
